Organism: Sus scrofa
Source: Gene Ontology annotations
Aspect: biological process
Evidence codes: IBA biological aspect of ancestor; IEA electronic annotation; ISS sequence or structural similarity

Genes annotated directly (5):
- SLC19A2 (solute carrier family 19 member 2): involved in, IBA; IEA
- SLCO5A1 (solute carrier organic anion transporter family member 5A1): involved in, IEA
- SLC35F3 (solute carrier family 35 member F3): involved in, IBA
- SLC22A1 (solute carrier family 22 member 1): involved in, IEA; ISS
- SLC19A3 (solute carrier family 19 member 3): involved in, IEA

Further genes annotated to more specific terms (3):
SLC44A4, SLC25A19, SLC22A2

GO term: thiamine transport
The directed movement of thiamine into, out of or within a cell, or between cells, by means of some agent such as a transporter or pore. Thiamine is vitamin B1, a water soluble vitamin present in fresh vegetables and meats, especially liver.
Identifier: GO:0015888
Synonyms: thiamin transport; vitamin B1 transport
Parent terms: is a vitamin transport; is a nitrogen compound transport; is a sulfur compound transport
Child terms with annotated genes: thiamine transmembrane transport (6)
